Set: 15845616-Table4
Species: Homo sapiens
Database: Harmonizome dataset GeneSigDB Published Gene Signatures
Study: PMID:15845616
Link: http://genesigdb.org/genesigdb/signaturedetail.jsp?signatureId=15845616-Table4
Set type: PubMedID
Association: gene-PubMedID associations by PubMedID of publication reporting gene signature
Measurement: association by data aggregation

Genes (111):
ACOD1, ACOT7, ACSL1, ADAMDEC1, ADIPOQ, AEBP1, ALDH1A1, ALDH1A2, ALOX12P2, AMPD3, AMY2A, APOE, AREG, ARL4C, ART3, ASL, BASP1, BCL2, BHLHE40, C9orf72, CA2, CA3, CADM1, CALB1, CALCA,
CAPN6, CD1D, CEBPB, CES1, CFD, CIDEC, CLCA3P, CLCN5, CLDN5, CNDP2, COL5A2, CP, CTSF, CXCR4, CYP2E1, EFNA1, ENPEP, ENPP2, F2R, F3, FGFR2, FRAT2, FST, FUT9, GABARAPL1,
GALM, GJB2, GRINA, GSTA3, GSTM2, HDC, HOPX, HOXA10, HOXA11, ID3, IGF1, INMT, KRT7, LAMB3, LGR5, LIPE, LPIN1, LPL, LRP2, LTF, MME, MYB, MYO1D, NBL1, NDE1,
NET1, NPL, NR1H3, P2RX4, PARM1, PCK1, PLA2G7, PLIN4, PPM1B, PPP2R5A, PRNP, PTBP3, PTGER3, RAB11FIP5, RBP1, RBP4, RCN1, RELN, RETN, RIPOR2, S100G, SCD, SEC23B, SERPINH1, SIX4,
SLC1A5, SLC2A3, SMPDL3A, SPINK1, TACSTD2, TGFBI, TIAM1, TNS2, UGCG, WFDC2, XDH
